Phenotype: actin-based cell projection
Species: Drosophila melanogaster
Database: FlyBase phenotype annotations (phenotypic class, or the anatomical structure affected)

Genes whose perturbation gives this phenotype (5):
- Abi (Abelson interacting protein): Abi<Δ20> (oogenesis, oogenesis, somatic clone) PMID:26903538
- kug (kugelei): kug<58D> (oogenesis, oogenesis, somatic clone) PMID:26903538
- l(2)gl (lethal (2) giant larvae): l(2)gl<4> (pupal stage, somatic clone - tissue specific) PMID:34493070
- SCAR (SCAR): SCAR<Δ37> (oogenesis, oogenesis, somatic clone) PMID:26903538
- Sema5c (Semaphorin 5c): Sema5c<K175> (oogenesis, oogenesis, somatic clone) PMID:30827914; Sema5c<K175> (oogenesis, oogenesis) PMID:30827914
